Organism: Homo sapiens
Source: Enrichr library Jensen COMPARTMENTS
Set type: proteins located in a subcellular compartment
Resource: http://compartments.jensenlab.org/

Genes (44):
TMC1 ADGRV1 GRXCR1 RDX ATP8B1 FSCN2 WHRN SLC4A7 CIB2 HOMER2 TRPA1 PDZD7 IDO1 LHFPL5 DOCK4 NHERF1 TSPEAR PCDH15 DCDC2 GRXCR2 TMC2 MYO7A RIPOR2 TWF2 KPTN
TPRN BBS2 KNCN STRC MYO1C EPS8 CLIC5 USH1C MYO15A MKKS CEACAM16 LOXHD1 ESPN RAC1 ELMOD3 MPP1 CDH23 PAFAH1B1 USH2A

Set: Stereocilium bundle
